Gene list: LCLC-97TM1
Species: Homo sapiens
Database: Harmonizome dataset GDSC Cell Line Gene Expression Profiles
Description: disease: carcinoma, large cell (Cell Line Ontology, CLO_0007283)
Set type: cell line
Association: gene-cell line associations by differential expression of gene across cell lines
Measurement: gene expression by microarray

High expression (80):
- XDH (xanthine dehydrogenase)
- SPRR2C (small proline rich protein 2C (pseudogene))
- CSF2 (colony stimulating factor 2)
- LTA4H (leukotriene A4 hydrolase)
- OAT (ornithine aminotransferase)
- CDH11 (cadherin 11)
- PRSS3P2 (PRSS3 pseudogene 2)
- PRSS1 (serine protease 1)
- BMP3 (bone morphogenetic protein 3)
- CPD (carboxypeptidase D)
- PRSS2 (serine protease 2)
- CSTF3 (cleavage stimulation factor subunit 3)
- CCL20 (C-C motif chemokine ligand 20)
- POLB (DNA polymerase beta)
- ADAM15 (ADAM metallopeptidase domain 15)
- ASPH (aspartate beta-hydroxylase)
- LYN (LYN proto-oncogene, Src family tyrosine kinase)
- LPCAT1 (lysophosphatidylcholine acyltransferase 1)
- CNOT8 (CCR4-NOT transcription complex subunit 8)
- IKBKB (inhibitor of nuclear factor kappa B kinase subunit beta)
- SERPIND1 (serpin family D member 1)
- SRD5A3 (steroid 5 alpha-reductase 3)
- KCTD5 (potassium channel tetramerization domain containing 5)
- ACAD8 (acyl-CoA dehydrogenase family member 8)
- SFTPB (surfactant protein B)
- CALM2 (calmodulin 2)
- LCN2 (lipocalin 2)
- RPL35A (ribosomal protein L35a)
- EIF4H (eukaryotic translation initiation factor 4H)
- GPD2 (glycerol-3-phosphate dehydrogenase 2)
- ADGRF1 (adhesion G protein-coupled receptor F1)
- MAP3K8 (mitogen-activated protein kinase kinase kinase 8)
- TMBIM6 (transmembrane BAX inhibitor motif containing 6)
- LRRC59 (leucine rich repeat containing 59)
- ERO1A (endoplasmic reticulum oxidoreductase 1 alpha)
- CAB39 (calcium binding protein 39)
- NOTCH2 (notch receptor 2)
- OTUB2 (OTU deubiquitinase, ubiquitin aldehyde binding 2)
- NTHL1 (nth like DNA glycosylase 1)
- MET (MET proto-oncogene, receptor tyrosine kinase)
- LAMTOR3 (late endosomal/lysosomal adaptor, MAPK and MTOR activator 3)
- FAM3C (FAM3 metabolism regulating signaling molecule C)
- CAPN2 (calpain 2)
- ADGRF5 (adhesion G protein-coupled receptor F5)
- NME1 (NME/NM23 nucleoside diphosphate kinase 1)
- PGLYRP4 (peptidoglycan recognition protein 4)
- FNDC3B (fibronectin type III domain containing 3B)
- CLTC (clathrin heavy chain)
- PHB1 (prohibitin 1)
- DNAJC7 (DnaJ heat shock protein family (Hsp40) member C7)
- ARFIP1 (ARF interacting protein 1)
- PTRH2 (peptidyl-tRNA hydrolase 2)
- TIPARP (TCDD inducible poly(ADP-ribose) polymerase)
- OVOL1 (ovo like transcriptional repressor 1)
- ILF2 (interleukin enhancer binding factor 2)
- IFI44 (interferon induced protein 44)
- TMEM165 (transmembrane protein 165)
- BPNT1 (3'(2'), 5'-bisphosphate nucleotidase 1)
- PLAU (plasminogen activator, urokinase)
- CLDN6 (claudin 6)
- CXCL8 (C-X-C motif chemokine ligand 8)
- PLAT (plasminogen activator, tissue type)
- CTNNB1 (catenin beta 1)
- SPRR2B (small proline rich protein 2B)
- TLK2 (tousled like kinase 2)
- B3GNT2 (UDP-GlcNAc:betaGal beta-1,3-N-acetylglucosaminyltransferase 2)
- SAA1 (serum amyloid A1)
- SPRR1B (small proline rich protein 1B)
- MRPL3 (mitochondrial ribosomal protein L3)
- HIF1A (hypoxia inducible factor 1 subunit alpha)
- RPS6KB1 (ribosomal protein S6 kinase B1)
- ITGA2 (integrin subunit alpha 2)
- PON2 (paraoxonase 2)
- STEAP4 (STEAP4 metalloreductase)
- TMED2 (transmembrane p24 trafficking protein 2)
- CHST15 (carbohydrate sulfotransferase 15)
- UBE2D3 (ubiquitin conjugating enzyme E2 D3)
- PON3 (paraoxonase 3)
- CTSC (cathepsin C)
- LMAN1 (lectin, mannose binding 1)

Low expression (223):
JAG1, GUSB, FOXO4, PODNL1, MC3R, CCDC106, MKKS, CLEC4A, PTPRG, GZMK, HERC3, MTCP1, SRY, ZNF580, TFIP11, ATP8A2, H2AC18, LZTS1, GUCY2C, ALOX12B, FBXO22, MATN2, HSDL2, CDK5R2, SCN3B,
CORO7, MEG3, ADAMTS13, CPNE1, MAGED2, JAK3, IL36A, LILRA5, ADCY8, MTA2, PLCE1, SPOCK2, MDC1, C2, KCTD7, OMD, OLFML2B, IGLL1, LRRC3, FMOD, NSDHL, STIM1, ARID3B, FBXO2, ZNF324,
LOC155060, BICDL1, PHKG1, DXO, FEZF2, SFRP4, CD163, CUTA, PSD, SLC28A2, TRPC2, GALR3, KALRN, BCO1, PHF1, KCNJ13, ACAP1, H2BC11, GUCY1A2, SPTBN4, GOLGA8A, CRISP2, ICAM5, FGFR1, KRT84,
SPINK1, LAMA1, GPATCH1, MAP1A, YJU2B, ADAMTS6, CWF19L1, ATP4A, TLR4, MTMR10, IGFBP7, BAMBI, BBOX1, OCEL1, HCRT, PGBD5, NECAB2, DDX27, EIF3FP2, PXMP4, ACTG2, POPDC2, RABGEF1, TSPYL2, KLK8,
KIR2DS2, TEX13A, EDEM2, EFNB3, APBA3, AOC3, VPS33B, NFKBIB, TRH, ESRRB, NPPC, TTBK2, IRS4, GABRB3, CFDP1, PLA2G5, ELMO2, LGI1, MAPRE1, ILK, AMH, TBCB, IFNA2, MAGEA11, ECM2,
ZEB1, AQP1, HOXD10, CCL11, PDZK1, ESS2, ACTR5, RNF114, DIO1, OR7C2, SCN9A, CBFA2T2, FAM3A, ABCG5, BEST1, LSM14A, ZNRF4, RBMX2, DAB1, DSC1, LIN7A, NMBR, SIM2, ZNF749, GPX2,
SCAND1, CYP27B1, NRL, SLC8A2, PLVAP, MBNL3, ZNF215, HBA2, PSG6, CYP2W1, PRKACA, USH1C, PPM1F, RAB40A, FBN1, ANKRD55, PDE6H, TESC, UGT1A10, CDK5RAP1, NT5M, CR1, SPP2, MYLK, TACC1,
ZNF337, ETV2, ZNF334, ATP6AP1, ENO3, PTH2R, GRIN2B, IL13RA2, CRYBB3, FOXC2, LRCH1, PPP1R3D, KDM4D, CACNA1H, FSD1, BNC2, RFXAP, BCORL1, CMKLR2, MAPKBP1, TAS2R3, GNMT, KLHL41, CNR2, KCNE1,
KPTN, MAP3K10, GFRA1, ZSWIM1, NAT8B, RAP2A, RANBP3, KRABD4, NSFL1C, FAM50A, PEX16, NDRG3, MRPS18C, ARTN, OR5I1, RABAC1, CYBRD1, ATP5F1E, FOXN3, PIGT, PTOV1, RCVRN, FUT5
